Organism: Caenorhabditis elegans
Source: WormCat

Genes (21):
asb-1 asb-2 asg-1 asg-2 atp-1 atp-2 atp-3 atp-4 atp-5 atp-6 C05C8.1 F58F12.1 hpo-18 R02D5.8 R04F11.2 R05D3.6 R53.4 T26E3.7 Y69A2AR.18 Y82E9BR.3 ZC262.5

Category: Metabolism: mitochondria: complex V
